glutamate receptor signaling pathway (GO:0007215)
Danio rerio, FishEnrichr library GO Biological Process 2018

Set type: genes annotated to a Gene Ontology biological process

Genes (18):
grm8b, LOC100330028, grm4, cpeb4a, grm6b, grm1a, grm5a, daglb, grm1b, grm8a, grm2a, homer1b, grm3, grm6a, grid2, grm5b, grm2b, dagla
